Gene list: RGMB-AS1
Species: Homo sapiens
Database: Enrichr library lncHUB lncRNA Co-Expression
Set type: genes whose expression correlates most with the named gene across public RNA-seq samples
Resource: https://amp.pharm.mssm.edu/lnchub/

Genes (100):
- ABCC4 (ATP binding cassette subfamily C member 4 (PEL blood group))
- ADRB1 (adrenoceptor beta 1)
- ANO7 (anoctamin 7)
- ARFGAP3 (ARF GTPase activating protein 3)
- ARFGEF3 (ARFGEF family member 3)
- ARFIP2 (ARF interacting protein 2)
- ARHGAP6 (Rho GTPase activating protein 6)
- ATP6V1G1 (ATPase H+ transporting V1 subunit G1)
- BEND4 (BEN domain containing 4)
- C19orf48P (chromosome 19 open reading frame 48, pseudogene)
- CAB39L (calcium binding protein 39 like)
- CAMKK2 (calcium/calmodulin dependent protein kinase kinase 2)
- CANT1 (calcium activated nucleotidase 1)
- CDK19 (cyclin dependent kinase 19)
- CHRM1 (cholinergic receptor muscarinic 1)
- COQ6 (coenzyme Q6, monooxygenase)
- CPNE4 (copine 4)
- CREB3L4 (cAMP responsive element binding protein 3 like 4)
- CUX2 (cut like homeobox 2)
- DHRS7 (dehydrogenase/reductase 7)
- ENTPD5 (ectonucleoside triphosphate diphosphohydrolase 5)
- ERG (ETS transcription factor ERG)
- ERGIC1 (endoplasmic reticulum-golgi intermediate compartment 1)
- FAAH (fatty acid amide hydrolase)
- FBXO25 (F-box protein 25)
- FOLH1 (folate hydrolase 1)
- GLB1L2 (galactosidase beta 1 like 2)
- GOLM1 (golgi membrane protein 1)
- H2AJ (H2A.J histone)
- HOXB13 (homeobox B13)
- KCNN2 (potassium calcium-activated channel subfamily N member 2)
- KLK3 (kallikrein related peptidase 3)
- KLK4 (kallikrein related peptidase 4)
- LMAN1L (lectin, mannose binding 1 like)
- LRRC26 (leucine rich repeat containing 26)
- MESP1 (mesoderm posterior bHLH transcription factor 1)
- MTREX (Mtr4 exosome RNA helicase)
- NAAA (N-acylethanolamine acid amidase)
- NANS (N-acetylneuraminate synthase)
- NDRG3 (NDRG family member 3)
- NKX3-1 (NK3 homeobox 1)
- NPDC1 (neural proliferation, differentiation and control 1)
- NUDT9 (nudix hydrolase 9)
- NWD1 (NACHT and WD repeat domain containing 1)
- OR51E2 (olfactory receptor family 51 subfamily E member 2)
- PABPC1L2A (poly(A) binding protein cytoplasmic 1 like 2A)
- PABPC1L2B (poly(A) binding protein cytoplasmic 1 like 2B)
- PDE9A (phosphodiesterase 9A)
- PDLIM5 (PDZ and LIM domain 5)
- PEX10 (peroxisomal biogenesis factor 10)
- PGM3 (phosphoglucomutase 3)
- PHOSPHO2 (phosphatase, orphan 2)
- PIGH (phosphatidylinositol glycan anchor biosynthesis class H)
- PLA2G7 (phospholipase A2 group VII)
- PLPP1 (phospholipid phosphatase 1)
- PMEPA1 (prostate transmembrane protein, androgen induced 1)
- PNPLA7 (patatin like domain 7, lysophospholipase)
- PPP3CA (protein phosphatase 3 catalytic subunit alpha)
- PRAC1 (PRAC1 small nuclear protein)
- PRAC2 (PRAC2 small nuclear protein)
- PRKD1 (protein kinase D1)
- RAB3B (RAB3B, member RAS oncogene family)
- RABEP2 (rabaptin, RAB GTPase binding effector protein 2)
- RDH11 (retinol dehydrogenase 11)
- REXO2 (RNA exonuclease 2)
- RFPL2 (ret finger protein like 2)
- RGMB (repulsive guidance molecule BMP co-receptor b)
- RWDD2A (RWD domain containing 2A)
- SEC22C (SEC22 homolog C, vesicle trafficking protein)
- SGSM3 (small G protein signaling modulator 3)
- SH3RF1 (SH3 domain containing ring finger 1)
- SLC30A4 (solute carrier family 30 member 4)
- SLC44A4 (solute carrier family 44 member 4)
- SLC45A3 (solute carrier family 45 member 3)
- SMCO4 (single-pass membrane protein with coiled-coil domains 4)
- SMIM31 (small integral membrane protein 31)
- SPDEF (SAM pointed domain containing ETS transcription factor)
- SPOCK1 (SPARC (osteonectin), cwcv and kazal like domains proteoglycan 1)
- SPON2 (spondin 2)
- STEAP1 (STEAP family member 1)
- STEAP2 (STEAP2 metalloreductase)
- STEAP4 (STEAP4 metalloreductase)
- STX19 (syntaxin 19)
- TDRD6 (tudor domain containing 6)
- TESK2 (testis associated actin remodelling kinase 2)
- TIGD6 (tigger transposable element derived 6)
- TMPRSS2 (transmembrane serine protease 2)
- TMSB15A (thymosin beta 15A)
- TRIM36 (tripartite motif containing 36)
- TRIM68 (tripartite motif containing 68)
- TRPM4 (transient receptor potential cation channel subfamily M member 4)
- TRPM8 (transient receptor potential cation channel subfamily M member 8)
- TRPV6 (transient receptor potential cation channel subfamily V member 6)
- TSPAN1 (tetraspanin 1)
- TXNDC16 (thioredoxin domain containing 16)
- TXNRD2 (thioredoxin reductase 2)
- ZNF350 (zinc finger protein 350)
- ZNF613 (zinc finger protein 613)
- ZNF615 (zinc finger protein 615)
- ZNF761 (zinc finger protein 761)
